GO term: positive regulation of macrophage chemotaxis
Species: Danio rerio
Database: Gene Ontology annotations
Description: Any process that increases the rate, frequency or extent of macrophage chemotaxis. Macrophage chemotaxis is the movement of a macrophage in response to an external stimulus.
Identifier: GO:0010759
Parent terms: is a positive regulation of leukocyte chemotaxis; is a regulation of macrophage chemotaxis; is a regulation of granulocyte chemotaxis; is a positive regulation of macrophage migration
Regulates: positively regulates macrophage chemotaxis
Aspect: biological process
Evidence codes: IMP mutant phenotype

Genes annotated directly (1):
- csf1ra (colony stimulating factor 1 receptor, a): acts upstream of or within, IMP PMID:22497888
